Organism: Caenorhabditis elegans
Source: WormCat

Genes (39):
sru-22 sru-20 sru-37 sru-39 sru-31 sru-11 sru-27 sru-3 sru-2 sru-45 sru-7 sru-23 sru-28 sru-8 sru-19 sru-16 sru-29 sru-42 sru-38 sru-15 sru-17 sru-18 sru-44 sru-36 sru-30
sru-26 sru-4 sru-1 sru-47 sru-35 sru-40 sru-25 sru-6 sru-12 sru-13 sru-24 sru-9 sru-21 sru-48

Category: Transmembrane protein: seven transmembrane receptor: sru
